positive regulation of glomerulus development
Gallus gallus, Gene Ontology annotations

Any process that increases the rate, frequency or extent of glomerulus development, the progression of the glomerulus over time from its initial formation until its mature state. The glomerulus is a capillary tuft surrounded by Bowman's capsule in nephrons of the vertebrate kidney.

Identifier: GO:0090193
Parent terms: is a positive regulation of kidney development; is a regulation of glomerulus development
Regulates: positively regulates glomerulus development
Child terms with annotated genes: positive regulation of metanephric glomerulus development (2)
Aspect: biological process
Evidence codes: IEA electronic annotation

Genes annotated directly (1):
- NOG (noggin): involved in, IEA

Further genes annotated to more specific terms (2):
AGTR2 RET
